# some die during larval stage (part 1 of 3)

Organism: Drosophila melanogaster
Source: FlyBase phenotype annotations (phenotypic class, or the anatomical structure affected)
Aspect: phenotypic class

A phenotype of a population that is the death of a significant proportion of animals in that population during the larval stage.

Genes whose perturbation gives this phenotype (1045):
- l(1)air1: l(1)air1<1> (recessive) PMID:1907895
- Lis-1: Lis-1<unspecified> (recessive) PMID:10498683
- l(3)SG22: l(3)SG22<1> (recessive) PMID:2498166
- gig: gig<193> (recessive) PMID:10052455; gig<192> (recessive) PMID:10052455; gig<273> (recessive) PMID:10052455; 9 more
- l(1)TK313: l(1)TK313<1> (recessive) PMID:1516819
- l(3)96Aa: l(3)96Aa<14> (recessive, heat sensitive) PMID:8889525
- l(3)S063309: l(3)S063309<S063309> (recessive)
- l(3)S059813: l(3)S059813<S059813> (recessive)
- Hrs: Hrs<D28> (recessive) PMID:8001779
- Fum1: Fum1<G0255>
- l(3)S081003: l(3)S081003<S069307> (recessive) PMID:9409831
- Dld: Dld<Δ> (dominant) PMID:39838082
- l(1)7Dd: l(1)7Dd<4> (recessive) PMID:2499512
- CG4287: CG4287<16C3>
- A122: A122<A122> (recessive) PMID:9725840
- sktl: sktl<Δ31> (recessive) PMID:9832529; sktl<Δ15> (recessive) PMID:9832529; sktl<Δ24> (recessive) PMID:9832529; 2 more
- mRpL15: mRpL15<H5> (recessive) PMID:10581285; mRpL15<H1> (recessive) PMID:10581285; mRpL15<J3> (recessive) PMID:10581285; 1 more
- gammaTub23C: γTub23C<PI> (recessive) PMID:7828594
- l(3)S037906: l(3)S037906<S037906> (recessive) PMID:9409831
- l(3)F60: l(3)F60<1> (recessive) PMID:108154
- por (porcupine): por<15175> (recessive) PMID:2499512
- ppl: ppl<3> (recessive) PMID:10556053; ppl<1> (recessive) PMID:10556053; ppl<06913> (recessive) PMID:10556053; 2 more
- l(1)air11: l(1)air11<1> (recessive) PMID:1907895
- Cpr: Cpr<e2> (recessive); Cpr<e3> (recessive)
- l(3)94Fa: l(3)94Fa<1218> (recessive) PMID:8244007
- Etf-QO: Etf-QO<1081> PMID:8056304; Etf-QO<2482> PMID:8056304; Etf-QO<2737> PMID:8056304
- l(1)G0298: l(1)G0298<G0298>
- Pop1: Pop1<G0045>
- U2af38: U2af38<ΔE18> (recessive) PMID:8816800
- blw: blw<k04409> (recessive) PMID:10225996
- Set8: Set8<1> (recessive) PMID:12086618; Set8<20> (recessive) PMID:35404465; Set8<20> (recessive) PMID:15681608
- dpp (decapentaplegic): dpp<s21> PMID:2120113; dpp<s25> PMID:2120113; dpp<s31> PMID:2120113; 16 more
- pzg: pzg<66> (recessive) PMID:21385730
- l(3)S100806: l(3)S100806<S100806> (recessive)
- Phb1: Phb1<10> (recessive) PMID:3118145; Phb1<7> (recessive) PMID:3118145; Phb1<14> (recessive) PMID:3118145
- Spc25 (Spc25): Spc25<c00064> (recessive) PMID:17333235
- kst: kst<1> (recessive); kst<B1-14.1> (recessive); kst<2> (recessive)
- uif: uif<1A15> (recessive) PMID:19818339; uif<1> (recessive) PMID:19818339
- oho51: oho51<k21105> PMID:8224829
- syd: syd<Z> (recessive) PMID:11106729
- AIF: AIF<T52> PMID:18309327
- l(1)10Cc: l(1)10Cc<2> (recessive) PMID:2499512
- SmD1: SmD1<SH003> (recessive) PMID:18369183
- Doa: Doa<S084402> (recessive) PMID:9409831
- lncRNA:acal: lncRNA:acal<1> PMID:25710168; lncRNA:acal<4> PMID:25710168; lncRNA:acal<GS325ND3> PMID:25710168; 3 more
- usp (ultraspiracle): usp<3> (maternal effect) PMID:6479445; usp<3> (recessive) PMID:3928431; usp<GAL4::LBD.hs> (partially, heat sensitive) PMID:11923209
- Nhe2: Nhe2<1> (recessive) PMID:19234454
- l(3)S145709: l(3)S145709<S145709> (recessive) PMID:9409831
- tll: tll<2> PMID:3168787
- Crag: Crag<GG43> (recessive) PMID:18331716; Crag<CJ101> (recessive) PMID:18331716; Crag<CZ085> (recessive) PMID:18331716
- l(3)S097201b: l(3)S097201b<S097201b> (recessive) PMID:9409831
- Sap-r (Saposin-related): Sap-r<2.2> (recessive) PMID:28389479
- Rheb: Rheb<AV4> (recessive)
- Pi4KIIIalpha: Pi4KIIIα<17> (recessive) PMID:4631596; Pi4KIIIα<84> PMID:6479445; Pi4KIIIα<10> PMID:4631596; 1 more
- Atx2: Atx2<X1> (recessive) PMID:12524342; Atx2<X2> (recessive) PMID:12524342
- Zw10: Zw10<5> PMID:4631596; Zw10<4> PMID:4631596; Zw10<3> (recessive) PMID:2499512
- Hsp83: Hsp83<13F3> (recessive) PMID:9155022
- L: L<93> (recessive) PMID:17323106
- hth: hth<dtl-S142204> (recessive) PMID:9463350; hth<dtl-S142204> (recessive) PMID:9409831
- jhamt: jhamt<2> PMID:25774983
- Rala: Rala<G0373>; Rala<G0174>; Rala<G0499>
- SkpA: SkpA<3> (recessive) PMID:12730292; SkpA<G0389>; SkpA<G0109>; 4 more
- l(3)SG38 (lethal (3) SG38): l(3)SG38<1> (recessive) PMID:2498166
- l(3)S064316b: l(3)S064316b<S064316b> (recessive) PMID:9409831
- l(1)G0399: l(1)G0399<G0399>
- CSN4: CSN4<null> (recessive) PMID:12223399
- l(3)S144301b: l(3)S144301b<S144301b> (recessive) PMID:9409831
- l(3)S097001: l(3)S097001<S108709> (recessive); l(3)S097001<S145006> (recessive) PMID:9409831
- l(3)S100502b: l(3)S100502b<S100502b> (recessive) PMID:9409831
- Mrtf: Mrtf<S2> (recessive) PMID:15239956; Mrtf<S9> (recessive) PMID:15239956; Mrtf<F2> (recessive) PMID:15239956
- CSN5: CSN5<null> (recessive) PMID:12223399; CSN5<N> PMID:11779478
- l(4)102CDi: l(4)102CDi<1> (recessive); l(4)102CDi<1> (recessive) PMID:4208793; l(4)102CDi<2> (recessive); 3 more
- Hsp60A: Hsp60A<164> (recessive); Hsp60A<193> (recessive); Hsp60A<L12>; 4 more
- mir-274: mir-274<KO> (recessive) PMID:25535920
- l(3)S112803: l(3)S112803<S112803> (recessive)
- l(2)gd1 (lethal (2) giant discs 1): l(2)gd1<4> (recessive) PMID:7781886
- Slik: Slik<KG04837> (recessive) PMID:14624240
- ras: ras<G0474>; ras<G0351>; ras<G0482>; 5 more
- Hayan (hayan): Hayan<1> (conditional) PMID:22227521
- Rap1: Rap1<rvB1> PMID:9927420
- sotv: sotv<44> PMID:14998928
- Axn: Axn<S044230> (recessive) PMID:10073940
- Nna1: Nna1<PL90> (male limited) PMID:20620870
- ari-2: ari-2<07768> (recessive) PMID:10880484
- Nct: Nct<J1> (recessive) PMID:11782315; Nct<J2> (recessive) PMID:11782315
- l(1)devl: l(1)devl<1> PMID:1551575
- east: east<G0014>
- rut: Adcy1<mb1096> (recessive)
- l(3)3450-K: l(3)3450-K<K5> (recessive)
- CycA: CycA<S132916> (recessive) PMID:9409831; CycA<S132916> (recessive) PMID:9409832; CycA<S054513> (recessive) PMID:9409831; 1 more
- MTPAP: MTPAP<D>
- PTPMT1: Ptpmt1<mut1> PMID:32629421; Ptpmt1<mut3> PMID:32629421; Ptpmt1<mut2> PMID:32629421
- Nsf2: Nsf2<11> (recessive) PMID:11333235; Nsf2<urd-2>; Nsf2<1>; 4 more
- alpha-Spec: α-Spec<lm102> (recessive) PMID:8276898; α-Spec<lm32> (recessive) PMID:8276898; α-Spec<3> (recessive) PMID:2511069; 13 more
- l(3)S006603: l(3)S006603<S006603> (recessive)
- l(3)S110915: l(3)S110915<S110915> (recessive)
- rod: rod<H4.8> (recessive) PMID:9055083
- did (diminished discs): did<1> (recessive) PMID:2498166
- l(2)k08225: l(2)k08225<k08225> PMID:8224829
- kz: kz<25> (recessive) PMID:6437900; kz<37> (recessive) PMID:6437900; kz<31> (recessive) PMID:2499512; 4 more
- l(3)S097408: l(3)S097408<S097408> (recessive)
- l(2)44Ea: l(2)44Ea<2> PMID:10732682; l(2)44Ea<3> PMID:10732682; l(2)44Ea<1> PMID:10732682
- Ni-K: Ni-K<F200> (recessive) PMID:28306003
- S6k: S6k<07084> (recessive) PMID:8978055
- Parg: Parg<27.1> PMID:16219773
- l(1)2Da: l(1)2Da<2> (recessive) PMID:3928431; l(1)2Da<2> (recessive) PMID:2499512; l(1)2Da<2> PMID:6479445
- l(3)F19: l(3)F19<1> (recessive) PMID:108154
- l(3)80Fj: l(3)80Fj<2-30> (recessive) PMID:11293800
- l(3)S137908: l(3)S137908<S137908> (recessive) PMID:9409831
- CrebB: CrebB<S162> (recessive); CrebB<S162> (recessive) PMID:1551578
- Kap-alpha3: Kap-α3<D165> PMID:14704178; Kap-α3<D93> PMID:14704178
- Invadolysin: Invadolysin<1> (recessive) PMID:2498166
- wbl: wbl<RP> (recessive) PMID:9420336; wbl<T6> (recessive) PMID:9420336; wbl<M88> (recessive) PMID:9420336
- l(3)67Ad: l(3)67Ad<2> (recessive) PMID:3136051
- l(3)S060903: l(3)S060903<S060903> (recessive) PMID:9409831; l(3)S060903<S060903> (recessive)
- l(2)45Ai: l(2)45Ai<1> PMID:10732682
- Asx: Asx<xen-72-3> (recessive) PMID:9136017
- dre4 (dre4): dre4<19> (recessive) PMID:2511069; dre4<1> (recessive) PMID:2511069
- l(2)45Ah: l(2)45Ah<1> PMID:10732682; l(2)45Ah<2> PMID:10732682
- Sc2: Tecr<05634> PMID:19933170
- wg: wg<Sp-m2> (recessive) PMID:9187086
- l(3)S103705b: l(3)S103705b<S103705b> (recessive) PMID:9409831
- lqfR: lqfR<SG62> (recessive) PMID:2498166
- l(4)102ABi: l(4)102ABi<1> (recessive) PMID:4208793; l(4)102ABi<1> (recessive); l(4)102ABi<2> (recessive); 1 more
- slmb: slmb<8> (recessive) PMID:10781936; slmb<26> (recessive) PMID:10781936
- Raf: Raf<11> (recessive) PMID:9389658; Raf<G0475>
- SERCA (Sarco/endoplasmic reticulum Ca(2+)-ATPase): SERCA<AH2> (recessive) PMID:10545110; SERCA<AI5> (recessive) PMID:10545110; SERCA<I1> (recessive) PMID:10545110; 12 more
- l(1)G0113: l(1)G0113<G0113>
- Rpt3: Rpt3<G0052>
- l(1)G0314: l(1)G0314<G0314>
- l(1)7Df: l(1)7Df<4> (recessive) PMID:2499512
- aop: aop<pok-3> PMID:1495974; aop<pok-1> PMID:1495974; aop<pok-2> PMID:1495974
- l(1)10Bi: l(1)10Bi<1>
- sas: sas<11> (recessive) PMID:3024970; sas<796> (cold sensitive) PMID:1339334; sas<E2L> (cold sensitive) PMID:1339334; 8 more
- su(f): su(f)<19> (recessive, heat sensitive) PMID:10354470; su(f)<12> (recessive, heat sensitive) PMID:10354470; su(f)<26> (recessive) PMID:2499511; 2 more
- tok: tok<3> (recessive) PMID:8536976; tok<2> (recessive) PMID:8536976; tok<4> (recessive) PMID:8536976; 4 more
- tws: tws<S025806> (recessive); tws<S119908> (recessive); tws<S023141> (recessive) PMID:9409831; 85 more
- l(1)2Br: l(1)2Br<1> (recessive) PMID:2499512
- l(1)16Fc: l(1)16Fc<1929> (recessive) PMID:2116353; l(1)16Fc<3> (recessive) PMID:2116353; l(1)16Fc<4> (recessive) PMID:2116353; 2 more
- l(3)S086405: l(3)S086405<S086405> (recessive) PMID:9409831
- pont: pont<5.1> (recessive) PMID:11080158; pont<5.1> (recessive) PMID:16087886
- shakB: shakB<22> (recessive) PMID:2499512; shakB<22> (recessive) PMID:2499511; shakB<6> (recessive) PMID:2499511
- bi: bi<ΔP2-P3w> (recessive) PMID:18171611
- Sb (Stubble): Sb<sbd-47>; Sb<sbd-32>; Sb<W> (recessive); 13 more
- l(3)68Cb: l(3)68Cb<1> (recessive) PMID:3082712
- Fs(2)Ket: Fs(2)Ket<RX3> (recessive) PMID:9406612; Fs(2)Ket<RX10> (recessive) PMID:9406612; Fs(2)Ket<RX1> (recessive) PMID:9406612; 19 more
- l(3)99Fa: l(3)99Fa<P1003>
- Akt: Akt<1> PMID:12908874
- Orc5: Orc5<1> (recessive) PMID:11290306
- l(3)S014310b: l(3)S014310b<S014310b> (recessive) PMID:9409831
- l(1)G0221: l(1)G0221<G0221>
- hrg: hrg<k07618> (partially) PMID:12456666
- Itpr: Itpr<B4> (recessive) PMID:9273145; Itpr<B4> PMID:10833300; Itpr<90B.0> PMID:10833300; 4 more
- mnd: mnd<MV1422> (recessive) PMID:17248839; mnd<1> (recessive) PMID:17248839
- Unc-76: Unc-76<G0158> (recessive) PMID:12925768; Unc-76<G0360> (recessive) PMID:12925768; Unc-76<G0310> (recessive) PMID:12925768
- l(3)R45: l(3)R45<1> PMID:825718
- l(3)S085009: l(3)S085009<S085009> (recessive) PMID:9409831
- Cyp6g2: Cyp6g2<KO> PMID:38741075
- l(1)rp3: l(1)rp3<1>
- Hr3: Hr3<EY10268> PMID:20463884; Hr3<EY05451> PMID:20463884
- Rpn3: Rpn3<1> (recessive) PMID:3082714; Rpn3<2> PMID:3082714; Rpn3<3> PMID:3082714
- Ipk2: Ipk2<20B> PMID:26647185; Ipk2<40B> PMID:26647185
- Timp: Timp<UAS.cPa> PMID:19196956; Timp<UAS.cPa> PMID:21669931
- dco: dco<S139602> (recessive) PMID:9409831; dco<18> (recessive) PMID:2016052; dco<18> (recessive) PMID:2373260; 2 more
- eIF5: eIF5<G0261>
- stnA: stnA<11> (recessive) PMID:2499511; stnA<11> (recessive) PMID:2499512
- SNF4Agamma: SNF4Aγ<S005042> (recessive) PMID:9409831; SNF4Aγ<S012719> (recessive) PMID:9409831
- l(3)87Ae: l(3)87Ae<1> (recessive) PMID:6800878; l(3)87Ae<8> (recessive) PMID:6800878; l(3)87Ae<7> (recessive) PMID:6800878; 5 more
- l(3)S102908: l(3)S102908<S102908> (recessive) PMID:9409831
- HisRS: HisRS<G0165>
- dpn: dpn<1> PMID:1427077
- Bx: Bx<hdp58-1> (male limited) PMID:18689881; Bx<hdp67-2> (male limited) PMID:18689881; Bx<hdp48-1> (male limited) PMID:18689881; 1 more
- l(1)7Dl: l(1)7Dl<1> (maternal effect) PMID:6479445; l(1)7Dl<1> (recessive) PMID:2499512
- Tsc1: Tsc1<29> PMID:12771962; Tsc1<Q600X> (recessive) PMID:11348592; Tsc1<29> (recessive) PMID:12172555
- l(1)dd10: l(1)dd10<1> (recessive) PMID:2498166
- Trhn: Trhn<c01440> PMID:17376153
- dsl: dsl<1> (recessive) PMID:2499512; dsl<1> (recessive) PMID:2498166; dsl<3> (recessive) PMID:2499512; 1 more
- RpL15: RpL15<3> (recessive) PMID:11254125
- 2R-L: 2R-L<84-2> (recessive) PMID:9136017
- l(3)F23: l(3)F23<1> (recessive) PMID:108154
- Pten: Pten<unspecified> (recessive) PMID:11872800
- l(2)45Aa: l(2)45Aa<1> (recessive) PMID:8045382
- l(3)S148016: l(3)S148016<S148016> (recessive) PMID:9409831; l(3)S148016<S148016> (recessive)
- l(3)67BDe: l(3)67BDe<2> PMID:3136051; l(3)67BDe<3> PMID:3136051
- l(1)10Ad: l(1)10Ad<6> (recessive)
- l(3)DTS8: l(3)DTS8<1> (dominant, heat sensitive) PMID:4349421
- Wnt4 (Wnt oncogene analog 4): Wnt4<EMS23> (recessive) PMID:11970894; Wnt4<C1> (recessive) PMID:11970894; Wnt4<X1> (recessive) PMID:11970894
- dve: dve<06432> (recessive) PMID:10349623; dve<01738> (recessive) PMID:10349623; dve<05084> (recessive) PMID:10349623; 3 more
- l(3)S111505b: l(3)S111505b<S111505b> (recessive) PMID:9409831
- sxc: sxc<4> (recessive) PMID:7896097; sxc<3> (recessive) PMID:7896097
- tko: tko<k11> (recessive) PMID:4631596; tko<1> (recessive) PMID:2499512; tko<k11>
- Nin: Nin<null.R> PMID:30626718
- l(1)10Ce: l(1)10Ce<5> (maternal effect) PMID:6479445; l(1)10Ce<5> (recessive) PMID:2499512
- Rga: Rga<03834> (recessive) PMID:15215893
- l(3)S023014b: l(3)S023014b<S023014b> (recessive) PMID:9409831
- l(1)G0078: l(1)G0078<G0078>
- glob1: glob1<KG06649> (recessive) PMID:26426154
- Orc2: Orc2<1> (recessive) PMID:2498166
- l(1)G0406: l(1)G0406<G0406>
- l(3)04449: l(3)04449<S070815> (recessive) PMID:9409831
- Tom40: Tom40<G0216>
- sd-11: sd-11<19> (recessive) PMID:14504225
- me31B: me31B<Δ2> (recessive) PMID:11546740; me31B<Δ1> (recessive) PMID:11546740; me31B<Δ3> (recessive) PMID:11546740
- snRNA:U1:95Cb: snRNA:U1:95Cb<Δ> PMID:37917726
- l(3)S099801b: l(3)S099801b<S099801b> (recessive) PMID:9409831
- sbr: sbr<16>
- CG3511: CG3511<1> (recessive) PMID:15744054
- BckdhA: Bckdha<Δ> PMID:39838082
- sesB: sesB<G0247> (recessive); sesB<9Ed-6> (recessive) PMID:2499512
- l(2)46Ed: l(2)46Ed<unspecified> PMID:11810242
- eIF4A: eIF4A<k14610> (recessive) PMID:10225996; eIF4A<1013> (recessive) PMID:10225996; eIF4A<1069> (recessive) PMID:10225996; 5 more
- l(2)60Ca: l(2)60Ca<C21> (recessive) PMID:2127581; l(2)60Ca<A398> (recessive) PMID:2127581
- btsz (bitesize): btsz<J5-2> (recessive) PMID:14581614
- l(3)R88: l(3)R88<1> PMID:825718
- l(1)G0199: l(1)G0199<G0199>
- l(3)S073015: l(3)S073015<S073015> (recessive) PMID:9409831; l(3)S073015<S073015> (recessive)
- l(3)SG66: l(3)SG66<1> (recessive) PMID:2498166
- Rab5: Rab5<Scim> (recessive) PMID:11290718
- slug: slug<2> (recessive)
- RpS10b: RpS10b<G0493>
- lab: lab<14> (recessive) PMID:7907275
- Tsf2 (Transferrin 2): Tsf2<ex234> PMID:20935638
- l(1)10Ak: l(1)10Ak<V353>
- l(3)tl: l(3)tl<1>
- Scm: Scm<5> (recessive) PMID:9755199; Scm<D1> PMID:3098596; Scm<D2> PMID:3098596
- mir-1: mir-1<KO> (recessive) PMID:25535920
- l(3)S049701: l(3)S049701<S049701> (recessive); l(3)S049701<S049706> (recessive) PMID:9409831
- ric8a: ric8a<G0397>
- Dfd::Ubx: Dfd::Ubx<S4.hs> PMID:1350559; Dfd::Ubx<S6.hs> PMID:1350559
- Sln: Sln<D1> PMID:18838551
- Rfx: Rfx<49> (recessive) PMID:12403718; Rfx<253> (recessive) PMID:12403718
- l(1)air10: l(1)air10<1> (recessive) PMID:1907895
- l(2)23Ab: l(2)23Ab<58.3> PMID:8001779; l(2)23Ab<58.2> PMID:8001779
- l(1)G0433: l(1)G0433<G0433>
- mir-31a: mir-31a<KO> (recessive) PMID:25535920
- l(1)8Ab: l(1)8Ab<2> (recessive) PMID:2499512
- l(3)3450-M: l(3)3450-M<H1> (recessive)
- mew: mew<H7> (recessive) PMID:7789263; mew<G0429>; mew<M6> (recessive) PMID:9250662
- Mbs: Mbs<S005331> (recessive); Mbs<03802> (recessive) PMID:11874917; Mbs<03802> (recessive) PMID:17662709; 3 more
- Ykt6 (YKT6 v-SNARE): Ykt6<G0155>
- csw (corkscrew): csw<G0171>
- l(3)SG46: l(3)SG46<1> (recessive) PMID:2498166
- l(3)S119307b: l(3)S119307b<S133705> (recessive) PMID:9409831
- l(1)19Ed: l(1)19Ed<2> (recessive) PMID:2499511; l(1)19Ed<19> (recessive) PMID:2499511
- Atg2: Atg2<EP3697> (recessive)
- Glyp: Glyp<3-13> PMID:30918052
- l(3)S005115: l(3)S005115<S005115> (recessive)
- Psn: Psn<S048015a> (recessive) PMID:9409831
- Dap160: Dap160<Q218> (recessive) PMID:15260957; Dap160<Δ2> (recessive) PMID:15260956; Dap160<Q24> (recessive) PMID:15260957
- l(1)1Eb: l(1)1Eb<4> (recessive) PMID:2499512
- l(3)68Ad: l(3)68Ad<1> (recessive) PMID:3082712
- RpS2: RpS2<PRTT> (recessive) PMID:7982558; RpS2<PRW1> (recessive) PMID:7982558
- ltl: ltl<1> PMID:21266407; ltl<2> PMID:21266407
- Ser: Ser<RX107> (recessive) PMID:8162853; Ser<RX106> (recessive) PMID:8162853; Ser<Rx120> (recessive) PMID:8162853; 6 more
- CCT6: CCT6<G0027>; CCT6<G0057>
- Rack1: Rack1<EE> (recessive) PMID:17584887; Rack1<EY00128> (recessive) PMID:17584887
- smid: smid<C161> (recessive) PMID:9524263
- Top1 (Topoisomerase 1): Top1<77> (recessive) PMID:10885744; Top1<G0201>
- blp: blp<Δ1> (recessive) PMID:11179663; blp<E2> (recessive) PMID:11179663; blp<E1> (recessive) PMID:11179663; 1 more
- l(1)G0173: l(1)G0173<G0173>
- Spp: Spp<14> (recessive) PMID:15716490; Spp<5> (recessive) PMID:15716490; Spp<7> (recessive) PMID:15716490
- Cam: Cam<8t> (recessive) PMID:9409836; Cam<n339> (recessive) PMID:8637889
- mod: mod<L4> PMID:1425581; mod<L8> PMID:7859742; mod<S095214> (recessive) PMID:9409831
- four-play: four-play<1>
- l(3)SG52: l(3)SG52<1> (recessive) PMID:2498166
- Manf: Manf<Δ112> (recessive) PMID:19164766
- uncl: uncl<10> (recessive) PMID:2499512
- blo: blo<2R-17> (recessive) PMID:9136017; blo<unspecified> (recessive) PMID:9136017; blo<V134> (recessive) PMID:9755209; 1 more
- Ret (Ret oncogene): Ret<LM3> PMID:29361562; Ret<LM1> PMID:29361562; Ret<LM2> PMID:29361562
- l(1)G0490: l(1)G0490<G0490>
- l(3)S027714: l(3)S027714<S027714> (recessive) PMID:10767537; l(3)S027714<S027714> (recessive) PMID:9409831
- costakink (costakink): costakink<7> (recessive); costakink<23>
- l(3)F31: l(3)F31<1> (recessive) PMID:108154
- neb: neb<01300> (recessive) PMID:9398441; neb<k02406> (recessive) PMID:9398441; neb<k05702> (recessive) PMID:9398441; 6 more
- Rab6: Rab6<08323> (recessive) PMID:10459009; Rab6<D23D> (recessive) PMID:10459009
- l(1)3Ag: l(1)3Ag<3> (recessive) PMID:2499512
- l(3)68Bf: l(3)68Bf<1> PMID:825718
- cpb: cpb<6.15> (recessive) PMID:8682865; cpb<F19> (recessive) PMID:8682865
- eIF3j: eIF3j<unspecified> PMID:11810242
- Gdi: Gdi<AF160> (recessive) PMID:11668674; Gdi<N7-3> (recessive) PMID:11668674; Gdi<L319> (recessive) PMID:11668674
- gpp: gpp<X> (recessive) PMID:15371351
- l(1)dd3 (lethal (1) discs degenerate 3): l(1)dd3<1> (recessive) PMID:2498166
- l(1)1Fb: l(1)1Fb<2> (recessive) PMID:2499512
- EndoA: EndoA<EP927> (recessive); EndoA<EP593> (recessive) PMID:11955450; EndoA<26> (recessive) PMID:11927550
- l(1)G0289: l(1)G0289<G0289>
- l(3)R26: l(3)R26<1> PMID:825718
- twf: twf<102> PMID:20410372; twf<110> PMID:20410372
- Galphaq: Gαq<221c> (recessive) PMID:18448651; Gαq<1370> (recessive) PMID:18448651
- SMC3: SMC3<1> PMID:22563761
- l(2)45Al: l(2)45Al<1> PMID:10732682; l(2)45Al<2> PMID:10732682
- mer-on-3: mer-on-3<14> (recessive); mer-on-3<pi9> (recessive)
- hbn: hbn<4028> PMID:33993980
- mcd: mcd<1602> (recessive) PMID:17248839
- fai: fai<unspecified> (recessive)
- l(2)45Be: l(2)45Be<2> PMID:10732682; l(2)45Be<1> PMID:10732682
- MED20 (Mediator complex subunit 20): MED20<C6R20> (recessive) PMID:8429912
- mst (misato): mst<3> (recessive) PMID:9144213; mst<6> (recessive) PMID:9144213; mst<2> (recessive) PMID:9144213
- l(1)14Cd: l(1)14Cd<XR39> (recessive) PMID:8244005; l(1)14Cd<11b-8> (recessive) PMID:8244005
- Ntf-2: Ntf-2<G0125>; Ntf-2<G0274>
- l(1)G0442: l(1)G0442<G0442>
- l(3)S147804: l(3)S147804<S147804> (recessive)
- RpS21: RpS21<R12> (recessive) PMID:10022917
- l(3)mbn: l(3)mbn<1> (recessive)
- l(1)17Cb: l(1)17Cb<1> (recessive) PMID:1551578
- Abd-B: Abd-B<iab8-Plac159Δ> (recessive) PMID:7828822; Abd-B<Uab-1> (recessive) PMID:3678820; Abd-B<iab8-Plac159> (recessive) PMID:7828822; 1 more
- l(3)S021204b: l(3)S021204b<S021204b> (recessive) PMID:9409831
- l(3)R340: l(3)R340<1> (recessive) PMID:825718
- l(2)46Ei: l(2)46Ei<62-8> PMID:11810242
- l(2)44Fj: l(2)44Fj<2> PMID:10732682
- l(3)SG31: l(3)SG31<1> (recessive) PMID:2498166
- Npc1b: Npc1b<151> (recessive) PMID:2499511; Npc1b<EC242> (recessive) PMID:2499511
- l(1)7Ed: l(1)7Ed<1> (recessive) PMID:2499512
- l(1)10Bn: l(1)10Bn<1> (recessive) PMID:2498166
- l(3)S097301b: l(3)S097301b<S097301b> (recessive) PMID:9409831
- l(3)F13: l(3)F13<1> (recessive) PMID:108154
- stck: stck<unspecified> (recessive) PMID:9136017; stck<3R-17> (recessive) PMID:9136017
- l(3)S143517: l(3)S143517<S143517> (recessive) PMID:9409831
- asp: asp<1> (recessive) PMID:2511071
- tai: tai<BG01746> PMID:24931409
- l(3)S133610: l(3)S133610<S133610> (recessive)
- galla-1 (galla-1): galla1<Δ182> (heat sensitive) PMID:25065591
- tsr: tsr<Δ96> PMID:11175754
- cmet (CENP-meta): cmet<04431> (recessive) PMID:10893249
- l(1)G0145: l(1)G0145<G0145>
- l(3)R33: l(3)R33<1> PMID:825718
- l(3)63Da: l(3)63Da<1> (recessive) PMID:1916243
- fry: fry<2> (recessive) PMID:11526084; fry<1> (recessive) PMID:11526084; fry<4> (recessive) PMID:11526084
- nab: nab<e310> (recessive) PMID:12508226; nab<NP3537> (recessive) PMID:17428824; nab<G26> (recessive) PMID:12508226
- l(3)S008206b: l(3)S008206b<S008206b> (recessive) PMID:9409831
- ed (echinoid): ed<k01102> (recessive) PMID:12835389
- l(1)G0369: l(1)G0369<G0369>
- cpo: cpo<lΔcp11> (recessive) PMID:1644278
- Sec6: Sec6<Ex15> (recessive) PMID:15728258; Sec6<125> PMID:15897260; Sec6<20> PMID:15897260; 1 more
- l(1)1Ea: l(1)1Ea<2> PMID:6479445
- crb: crb<07207> (recessive) PMID:8978055; crb<D88-3> (recessive) PMID:2344615
- l(3)S090605: l(3)S090605<S090605> (recessive)
- l(3)S020802b: l(3)S020802b<S020802b> (recessive) PMID:9409831
- l(1)2Fd (lethal (1) 2Fd): l(1)2Fd<19> (recessive) PMID:6437900; l(1)2Fd<23> (recessive) PMID:6437900; l(1)2Fd<1> (recessive) PMID:6437900; 1 more
- plph: plph<4E> (recessive) PMID:1551578
- Myc: Myc<4> PMID:15128666
- comm: comm<3> PMID:8785048; comm<5> PMID:8785048
- lawc: lawc<EF520> (recessive) PMID:10388823
- l(3)97Db: l(3)97Db<D8> PMID:8099708; l(3)97Db<D26> PMID:8099708; l(3)97Db<155> PMID:8099708
- ck: ck<7> (recessive) PMID:15579689; ck<5> (recessive); ck<PJ17> PMID:22219350; 5 more
- l(3)S097406b: l(3)S097406b<S097406b> (recessive) PMID:9409831
- Cul1: Cul1<EX> (recessive) PMID:12231629; Cul1<unspecified> (recessive) PMID:12231629
- lfl (little fly-like): lfl<1> (recessive) PMID:2499511; lfl<8> (recessive) PMID:2499512; lfl<8> (recessive) PMID:2499511
- Phm: Phm<k07623> (recessive) PMID:10993678
- l(3)R115: l(3)R115<1> (recessive) PMID:825718
- Lim3: Lim3<2> (recessive) PMID:3118145; Lim3<3> (recessive) PMID:3118145; Lim3<7> (recessive) PMID:3118145; 1 more
- abd-A (abdominal A): abd-A<hs.PS> (recessive) PMID:7918101
- dsh: dsh<3> (recessive) PMID:2499512; dsh<4> (rescuable maternal effect) PMID:3803719; dsh<3> PMID:9674432; 5 more
- l(3)S054507b: l(3)S054507b<S054507b> (recessive) PMID:9409831
- dbe: dbe<D102> (recessive) PMID:11359931; dbe<D29> (recessive) PMID:11359931; dbe<k05428> (recessive) PMID:11359931
- sta: sta<G0130>; sta<G0448>; sta<2> (recessive) PMID:10022917
- gbb: gbb<2> (recessive) PMID:10353905; gbb<1> (recessive) PMID:9636086; gbb<1> (recessive) PMID:10353905
- l(3)S064411a: l(3)S064411a<S064411a> (recessive); l(3)S064411a<S110303> (recessive)
- Eip74EF: Eip74EF<DL-1> PMID:7789275
- mir-bft: mir-bft<Δ263a> (recessive) PMID:25535920
- Gadd45: Gadd45<F17> PMID:33913484
- Gug: Gug<j5A3> (recessive) PMID:11874908
- l(1)G0196: l(1)G0196<G0196>
- prel: prel<1> (recessive) PMID:19855018
- lace: lace<k05305> PMID:29761896
- how: how<S056301> (recessive); how<S053606> (recessive)
- Hr78: Hr78<2> (recessive) PMID:9604930; Hr78<3> (recessive) PMID:9604930; Hr78<1> (recessive) PMID:9604930

Identifier: FBcv:0002023
Parent terms: is a increased mortality during development
Child terms with annotated genes: majority die during larval stage (110); some die during first instar larval stage (130); some die during second instar larval stage (97); some die during third instar larval stage (112)
